Organism: Macaca mulatta
Source: Gene Ontology annotations
Aspect: biological process
Evidence codes: IBA biological aspect of ancestor; IEA electronic annotation

Genes annotated directly (2):
- SYDE1 (synapse defective Rho GTPase homolog 1): involved in, IBA
- SYDE2 (synapse defective Rho GTPase homolog 2): involved in, IBA

Genes annotated directly: involved in, IEA (4):
FLCN, FOXM1, RABL3, RASGRF1

Further genes annotated to more specific terms (33):
SPRY4, RASGRP1, PICALM, NUP62, MMD2, IGF1, STAMBP, DAB2IP, NTRK1, RASGEF1A, RASAL1, RASA3, A0A1D5QE29, SPRY1, NOTCH2, SHOC2, RASA4B, SYNGAP1, SPRY2, TGFB2, EPO, MAPKAP1, LZTR1, MFN2, WNT4,
SPRY3, RASA2, WHR1, FBP1, NOTCH1, EPHB2, FGF10, RASAL3

GO term: regulation of Ras protein signal transduction
Any process that modulates the frequency, rate or extent of Ras protein signal transduction.
Identifier: GO:0046578
Parent terms: is a regulation of small GTPase mediated signal transduction
Regulates: regulates Ras protein signal transduction
Child terms with annotated genes: positive regulation of Ras protein signal transduction (13); negative regulation of Ras protein signal transduction (20)
